# PMC10363146-41598 2023 38681 MOESM1 ESM.pdf-432-CDK2 CDK2

Organism: Homo sapiens
Source: Enrichr library Rummagene kinases
Set type: gene sets mined from supplementary tables of open-access papers
Resource: https://rummagene.com/

Genes (23):
AREG, B3GNT5, CD81, CHFR, DDX21, ENTHD1, GEM, GRIN2D, LAT, MRC2, MYADM, NEDD9, PLK2, RFX2, RUNX3, S100A8, SEC23A, SNAI1, SOX7, SPRY4, TMEM196, TMEM268, UBASH3A

Study: PMC10363146
